tlr3
Homo sapiens, Harmonizome dataset GeneRIF Biological Term Annotations

toll-like receptor 3. The protein encoded by this gene is a member of the Toll-like receptor (TLR) family which plays a fundamental role in pathogen recognition and activation of innate immunity. TLRs are highly conserved from Drosophila to humans and share structural and functional similarities. They recognize pathogen-associated molecular patterns (PAMPs) that are expressed on infectious agents, and mediate the production of cytokines necessary for the development of effective immunity. The various TLRs exhibit different patterns of expression. This receptor is most abundantly expressed in placenta and pancreas, and is restricted to the dendritic subpopulation of the leukocytes. It recognizes dsRNA associated with viral infection, and induces the activation of NF-kappaB and the production of type I interferons. It may thus play a role in host defense against viruses. Use of alternative polyadenylation sites to generate different length transcripts has been noted for this gene. [provided by RefSeq, Jul 2008] (NCBI Entrez Gene Database, 7098)

Set type: biological term
Association: gene-biological term associations from literature-supported statements describing functions of genes
Measurement: association by literature curation

Genes (121):
- ECPAS (Ecm29 proteasome adaptor and scaffold)
- SOD2 (superoxide dismutase 2)
- PIK3CA (phosphatidylinositol-4,5-bisphosphate 3-kinase catalytic subunit alpha)
- TLR5 (toll like receptor 5)
- TSLP (thymic stromal lymphopoietin)
- TLR4 (toll like receptor 4)
- IL12A (interleukin 12A)
- TP53 (tumor protein p53)
- CHRM3 (cholinergic receptor muscarinic 3)
- TP63 (tumor protein p63)
- CCL2 (C-C motif chemokine ligand 2)
- TLR9 (toll like receptor 9)
- RIPK1 (receptor interacting serine/threonine kinase 1)
- BST2 (bone marrow stromal cell antigen 2)
- TRIM56 (tripartite motif containing 56)
- MIR29B1 (microRNA 29b-1)
- GPR15 (G protein-coupled receptor 15)
- WNT5A (Wnt family member 5A)
- CC2D1A (coiled-coil and C2 domain containing 1A)
- CCL5 (C-C motif chemokine ligand 5)
- TOP2B (DNA topoisomerase II beta)
- CD86 (CD86 molecule)
- CSK (C-terminal Src kinase)
- RB1 (RB transcriptional corepressor 1)
- IRF8 (interferon regulatory factor 8)
- MYD88 (MYD88 innate immune signal transduction adaptor)
- TLR7 (toll like receptor 7)
- NOD2 (nucleotide binding oligomerization domain containing 2)
- RNASEL (ribonuclease L)
- PRAME (PRAME nuclear receptor transcriptional regulator)
- IDO1 (indoleamine 2,3-dioxygenase 1)
- CD14 (CD14 molecule)
- TLR3 (toll like receptor 3)
- TRIM5 (tripartite motif containing 5)
- LGALS9 (galectin 9)
- TLR10 (toll like receptor 10)
- STAT3 (signal transducer and activator of transcription 3)
- MAPKAPK2 (MAPK activated protein kinase 2)
- RARA (retinoic acid receptor alpha)
- IL18 (interleukin 18)
- PFN1 (profilin 1)
- IKBKG (inhibitor of nuclear factor kappa B kinase regulatory subunit gamma)
- CASP8 (caspase 8)
- TLR2 (toll like receptor 2)
- MUC5AC (mucin 5AC, oligomeric mucus/gel-forming)
- MIR758 (microRNA 758)
- PIGR (polymeric immunoglobulin receptor)
- HLA-A (major histocompatibility complex, class I, A)
- ADAM15 (ADAM metallopeptidase domain 15)
- UNC93B1 (unc-93B1 regulator of TLR signaling)
- TLR6 (toll like receptor 6)
- ELMOD2 (ELMO domain containing 2)
- CD44 (CD44 molecule (IN blood group))
- IFNB1 (interferon beta 1)
- MIR152 (microRNA 152)
- TICAM1 (TIR domain containing adaptor molecule 1)
- CD209 (CD209 molecule)
- TBK1 (TANK binding kinase 1)
- MAPK14 (mitogen-activated protein kinase 14)
- IL27 (interleukin 27)
- CXCL8 (C-X-C motif chemokine ligand 8)
- APOBEC3G (apolipoprotein B mRNA editing enzyme catalytic subunit 3G)
- RIGI (RNA sensor RIG-I)
- CXCR4 (C-X-C motif chemokine receptor 4)
- TNFSF10 (TNF superfamily member 10)
- FLT1 (fms related receptor tyrosine kinase 1)
- TNFRSF10A (TNF receptor superfamily member 10a)
- MYC (MYC proto-oncogene, bHLH transcription factor)
- SERPINB9 (serpin family B member 9)
- RELA (RELA proto-oncogene, NF-kB subunit)
- RFTN1 (raftlin, lipid raft linker 1)
- RARG (retinoic acid receptor gamma)
- RXRA (retinoid X receptor alpha)
- E2F1 (E2F transcription factor 1)
- CXCL10 (C-X-C motif chemokine ligand 10)
- TLR1 (toll like receptor 1)
- CASP4 (caspase 4)
- ICAM1 (intercellular adhesion molecule 1)
- TLR8 (toll like receptor 8)
- SOCS3 (suppressor of cytokine signaling 3)
- ACKR3 (atypical chemokine receptor 3)
- EDN1 (endothelin 1)
- AKT1 (AKT serine/threonine kinase 1)
- STAT1 (signal transducer and activator of transcription 1)
- CALR (calreticulin)
- RSAD2 (radical S-adenosyl methionine domain containing 2)
- JUN (Jun proto-oncogene, AP-1 transcription factor subunit)
- EGFR (epidermal growth factor receptor)
- TNFSF11 (TNF superfamily member 11)
- IL1B (interleukin 1 beta)
- CD34 (CD34 molecule)
- IFNA2 (interferon alpha 2)
- IFNG (interferon gamma)
- IRAK1 (interleukin 1 receptor associated kinase 1)
- CHRM2 (cholinergic receptor muscarinic 2)
- RARB (retinoic acid receptor beta)
- IFIH1 (interferon induced with helicase C domain 1)
- MAPK1 (mitogen-activated protein kinase 1)
- KLRK1 (killer cell lectin like receptor K1)
- MIR29C (microRNA 29c)
- AP1S3 (adaptor related protein complex 1 subunit sigma 3)
- KRT12 (keratin 12)
- BIRC3 (baculoviral IAP repeat containing 3)
- FPR2 (formyl peptide receptor 2)
- PTPN2 (protein tyrosine phosphatase non-receptor type 2)
- HIF1A (hypoxia inducible factor 1 subunit alpha)
- SOCS1 (suppressor of cytokine signaling 1)
- TRIL (TLR4 interactor with leucine rich repeats)
- CAMP (cathelicidin antimicrobial peptide)
- TRIM23 (tripartite motif containing 23)
- IFNL1 (interferon lambda 1)
- IRF3 (interferon regulatory factor 3)
- SLC6A4 (solute carrier family 6 member 4)
- MIR148B (microRNA 148b)
- MGA (MAX dimerization protein MGA)
- IL6 (interleukin 6)
- SORBS2 (sorbin and SH3 domain containing 2)
- NFKB1 (nuclear factor kappa B subunit 1)
- TRIM21 (tripartite motif containing 21)
- IFN1@ (interferon, type 1, cluster)
- TGFB1 (transforming growth factor beta 1)
